Organism: Mus musculus
Source: Alliance of Genome Resources curated wild-type expression
Aspect: anatomical structure

Genes expressed here (459):
- Abat: (TS22, RNA in situ) PMID:14681479
- Abl1 (Abl proto-oncogene 1, non-receptor tyrosine kinase): (TS22, RNA in situ) PMID:14681479
- Acaa2: (TS22, RNA in situ) PMID:14681479
- Acaca: (TS22, RNA in situ) PMID:14681479
- Acad8: (TS22, RNA in situ) PMID:14681479
- Acad9: (TS22, RNA in situ) PMID:14681479
- Acadm: (TS22, RNA in situ) PMID:14681479
- Acadsb: (TS22, RNA in situ) PMID:14681479
- Aco1: (TS22, RNA in situ) PMID:14681479
- Acot1: (TS22, RNA in situ) PMID:14681479
- Acot2: (TS22, RNA in situ) PMID:14681479
- Acsl5: (TS22, RNA in situ) PMID:14681479
- Actc1: (TS22, RNA in situ) PMID:14681479
- Adcy4: (TS22, RNA in situ) PMID:14681479
- Adgre1: (TS22, immunohistochemistry) PMID:9560474
- Aire (autoimmune regulator): (TS22, RNA in situ) PMID:12466854
- Ak3: (TS22, RNA in situ) PMID:14681479
- Akap8: (TS22, RNA in situ) PMID:14681479
- Aldh1a2: (TS22, RNA in situ) PMID:14681479
- Aldh7a1: (TS22, RNA in situ) PMID:14681479
- Ano1: (TS22, RNA in situ) PMID:14681479
- Anp32a: (TS22, RNA in situ) PMID:14681479
- Anxa11: (TS22, RNA in situ) PMID:14681479
- Ap2m1: (TS22, RNA in situ) PMID:14681479
- Apobec3: (TS22, RNA in situ) PMID:14681479
- Apoe: (TS22, RNA in situ) PMID:14681479
- App: (TS22, RNA in situ) PMID:12466854
- Arf6: (TS23, RNA in situ) PMID:21069828
- Atp2b3 (ATPase, Ca++ transporting, plasma membrane 3): (TS22, RNA in situ) PMID:14681479
- Atp5pf: (TS22, RNA in situ) PMID:14681479; (TS22, RNA in situ) PMID:12466854
- Atp5po: (TS22, RNA in situ) PMID:12466854
- B3gnt7: (TS22, RNA in situ) PMID:14681479
- Bcat2: (TS22, RNA in situ) PMID:14681479
- Bcl2a1a: (TS23, RT-PCR) PMID:8952545
- Bcl2l1: (TS23, RT-PCR) PMID:8952545
- Bcl2l10: (TS23, RT-PCR) PMID:9829980
- Birc5: (TS22, RNA in situ) PMID:14681479
- Bmal1: (TS23, RNA in situ) PMID:21267068
- Bmi1: (TS22, RNA in situ) PMID:14681479
- Bnip3l: (TS22, RNA in situ) PMID:14681479
- Brwd1: (TS22, RNA in situ) PMID:12466854; (TS22, RNA in situ) PMID:14681479
- Bsg: (TS23, RNA in situ) PMID:9639355
- Btf3: (TS22, RNA in situ) PMID:14681479
- Btf3l4: (TS22, RNA in situ) PMID:14681479
- Btg3: (TS22, RNA in situ) PMID:12466854
- Bub1b: (TS22, RNA in situ) PMID:14681479
- C2cd2: (TS22, RNA in situ) PMID:12466854
- Ca2: (TS22, RNA in situ) PMID:14681479
- Cad: (TS22, RNA in situ) PMID:14681479
- Calb1: (TS22, RNA in situ) PMID:14681479; (TS22, RNA in situ) PMID:17953485
- Calcb (calcitonin-related polypeptide, beta): (TS22, RNA in situ) PMID:14681479
- Calm1: (TS22, RNA in situ) PMID:14681479
- Cars1: (TS22, RNA in situ) PMID:14681479
- Cask (calcium/calmodulin dependent serine protein kinase): (TS22, RNA in situ) PMID:14681479
- Cbr1: (TS22, RNA in situ) PMID:12466854
- Cbr3: (TS22, RNA in situ) PMID:12466854
- Cbx1: (TS22, RNA in situ) PMID:14681479
- Ccn1: (TS22, RNA in situ) PMID:14681479
- Ccnd2: (TS22, RNA in situ) PMID:14681479
- Ccnl2: (TS22, RNA in situ) PMID:14681479
- Cct8: (TS22, RNA in situ) PMID:12466854
- Cd81: (TS22, RNA in situ) PMID:14681479
- Cdca7: (TS22, RNA in situ) PMID:14681479
- Cdh10: (TS22, RNA in situ) PMID:14681479
- Cdh11: (TS22, RNA in situ) PMID:14681479
- Cdh2: (TS22, RNA in situ) PMID:14681479
- Cdh3: (TS22, RNA in situ) PMID:14681479
- Cdh5: (TS22, RNA in situ) PMID:14681479
- Cdh6: (TS22, RNA in situ) PMID:14681479
- Cdk1: (TS22, RNA in situ) PMID:14681479
- Cdk4: (TS22, RNA in situ) PMID:14681479
- Cdkn1b: (TS23, RNA in situ) PMID:21267068
- Cerk: (TS22, RNA in situ) PMID:14681479
- Cfap298 (cilia and flagella associate protien 298): (TS22, RNA in situ) PMID:12466854
- Cfap410: (TS22, RNA in situ) PMID:12466854
- Chaf1b: (TS22, RNA in situ) PMID:12466854
- Chrnb2: (TS22, RNA in situ) PMID:14681479
- Chst2: (TS22, RNA in situ) PMID:14681479
- Cited2: (TS22, RNA in situ) PMID:14681479
- Clca3b: (TS23, RNA in situ) PMID:21267068
- Cldn14 (claudin 14): (TS22, RNA in situ) PMID:12466854
- Clic6: (TS22, RNA in situ) PMID:12466854
- Cnih1: (TS22, RNA in situ) PMID:14681479
- Cnot1: (TS22, RNA in situ) PMID:14681479
- Cnot6: (TS22, RNA in situ) PMID:14681479
- Col18a1: (TS22, RNA in situ) PMID:14681479
- Col4a1: (TS22, RNA in situ) PMID:14681479
- Cpxm1: (TS22, RNA in situ) PMID:14681479
- Crabp1: (TS22, RNA in situ) PMID:14681479
- Cryaa (crystallin, alpha A): (TS22, RNA in situ) PMID:12466854
- Csl: (TS22, RNA in situ) PMID:14681479
- Csrp1: (TS22, RNA in situ) PMID:14681479
- Cstb: (TS22, RNA in situ) PMID:12466854
- Ctnna1: (TS22, RNA in situ) PMID:14681479
- Ctnnb1: (TS22, RNA in situ) PMID:14681479
- Cxcl12: (TS22, RNA in situ) PMID:14681479
- Cyba: (TS22, RT-PCR) PMID:10447107
- Cyp26b1 (cytochrome P450, family 26, subfamily b, polypeptide 1): (TS22, RT-PCR) PMID:27214556; (TS22, RNA in situ) PMID:14681479; 1 more
- Dars1 (aspartyl-tRNA synthetase 1): (TS22, RNA in situ) PMID:14681479
- Dclk2: (TS22, RNA in situ) PMID:14681479
- Ddx5: (TS22, RNA in situ) PMID:14681479
- Degs1: (TS22, RNA in situ) PMID:14681479
- Dicer1: (TS22, RNA in situ) PMID:14681479
- Dixdc1: (TS23, western) PMID:15857680
- Dll1: (TS22, RNA in situ) PMID:14681479
- Dlst: (TS22, RNA in situ) PMID:14681479
- Dlx1: (TS22, RNA in situ) PMID:14681479
- Dok4: (TS23, RNA in situ) PMID:21267068
- Dpf2: (TS22, RNA in situ) PMID:14681479
- Dtd1: (TS22, RNA in situ) PMID:14681479
- Dusp1: (TS22, RNA in situ) PMID:14681479
- Dusp16: (TS22, RNA in situ) PMID:14681479
- Dyrk1a (dual-specificity tyrosine phosphorylation regulated kinase 1a): (TS22, RNA in situ) PMID:12466854
- Efna1: (TS22, RNA in situ) PMID:14681479
- Efna5: (TS22, RNA in situ) PMID:14681479
- Efnb1: (TS22, RNA in situ) PMID:14681479
- Elf4: (TS22, RNA in situ) PMID:14681479
- Elk3: (TS22, RNA in situ) PMID:14681479; (TS22, RNA in situ) PMID:11287193
- Emp3: (TS23, northern) PMID:9204931
- Enc1: (TS22, RNA in situ) PMID:14681479
- Eno1: (TS22, RNA in situ) PMID:14681479
- Ephx2 (epoxide hydrolase 2, cytoplasmic): (TS22, RNA in situ) PMID:14681479
- Eps8l3: (TS22, RNA in situ) PMID:14681479
- Erg: (TS22, RNA in situ) PMID:14681479
- Ets1: (TS22, RNA in situ) PMID:15541767; (TS22, RNA in situ) PMID:14681479; 2 more
- Ets2: (TS22, northern) PMID:7689222
- Etv6: (TS22, RNA in situ) PMID:14681479
- Eva1c: (TS22, RNA in situ) PMID:12466854
- Extl3: (TS22, RNA in situ) PMID:14681479
- Ezr (ezrin): (TS22, RNA in situ) PMID:14681479
- Fah: (TS22, RNA in situ) PMID:14681479
- Fgf9: (TS22, RNA in situ) PMID:14681479
- Fgfr1: (TS22, RNA in situ) PMID:14681479
- Fgfr3: (TS22, RNA in situ) PMID:14681479
- Fgfr4: (TS22, RNA in situ) PMID:14681479
- Fli1: (TS22, RNA in situ) PMID:12466854
- Foxm1: (TS22, RNA in situ) PMID:14681479
- Foxo3: (TS22, RNA in situ) PMID:14681479
- Frzb: (TS22, RNA in situ) PMID:14681479; (TS23, RNA in situ) PMID:21267068
- Fth1: (TS22, RNA in situ) PMID:14681479
- Fyn: (TS22, RNA in situ) PMID:14681479
- Fzd4: (TS22, RNA in situ) PMID:14681479
- Fzd6: (TS22, RNA in situ) PMID:14681479
- G3bp1: (TS22, RNA in situ) PMID:14681479
- Gabpa: (TS22, RNA in situ) PMID:14681479; (TS22, RNA in situ) PMID:12466854
- Gabrb1: (TS22, RNA in situ) PMID:17953485; (TS22, RNA in situ) PMID:14681479
- Galk1: (TS22, RNA in situ) PMID:14681479
- Gapdh: (TS22, RNA in situ) PMID:14681479
- Gars1: (TS22, RNA in situ) PMID:14681479
- Gas5: (TS22, RNA in situ) PMID:14681479
- Gatm: (TS22, RNA in situ) PMID:14681479
- Gch1 (GTP cyclohydrolase 1): (TS22, RNA in situ) PMID:14681479
- Gdi2: (TS22, RNA in situ) PMID:14681479
- Ghitm: (TS22, RNA in situ) PMID:14681479
- Gja1: (TS22, RNA in situ) PMID:14681479
- Glb1: (TS22, RNA in situ) PMID:14681479
- Glul: (TS22, RNA in situ) PMID:14681479
- Gm20186: (TS22, RNA in situ) PMID:14681479
- Gmps (guanine monophosphate synthetase): (TS22, RNA in situ) PMID:14681479
- Gnai2: (TS22, RNA in situ) PMID:14681479
- Gnpat: (TS22, RNA in situ) PMID:14681479
- Gns: (TS22, RNA in situ) PMID:20503373
- Gpx1: (TS22, RNA in situ) PMID:14681479
- Gpx4: (TS23, RNA in situ) PMID:16458079
- Gsn: (TS22, RNA in situ) PMID:14681479
- Gsta4: (TS22, RNA in situ) PMID:14681479
- Gucy1a1: (TS22, RNA in situ) PMID:14681479
- Gucy1b1: (TS22, RNA in situ) PMID:14681479
- Gys1 (glycogen synthase 1, muscle): (TS22, RNA in situ) PMID:14681479
- H2bc4: (TS22, RNA in situ) PMID:14681479
- Hadha: (TS22, RNA in situ) PMID:14681479
- Hars1: (TS22, RNA in situ) PMID:14681479
- Hdc: (TS22, RNA in situ) PMID:14681479
- Hmga1: (TS23, RNA in situ) PMID:21267068
- Hmga1b: (TS23, RNA in situ) PMID:21267068
- Hmgcs2: (TS23, RNA in situ) PMID:21267068; (TS22, RNA in situ) PMID:14681479
- Hmgn1: (TS22, RNA in situ) PMID:12466854
- Hmox1: (TS22, RNA in situ) PMID:14681479
- Hmox2: (TS22, RNA in situ) PMID:14681479
- Hnrnpdl: (TS22, RNA in situ) PMID:14681479
- Hs6st1: (TS22, RNA in situ) PMID:14681479
- Hsd11b2: (TS22, RNA in situ) PMID:14681479
- Hsd17b7: (TS23, RNA in situ) PMID:21267068
- Hsd3b6: (TS22, RNA in situ) PMID:14681479
- Hunk: (TS22, RNA in situ) PMID:12466854
- Iars1: (TS22, RNA in situ) PMID:14681479
- Ide: (TS22, RNA in situ) PMID:14681479; (TS23, RNA in situ) PMID:21267068
- Idh1: (TS22, RNA in situ) PMID:14681479
- Idh3a: (TS22, RNA in situ) PMID:14681479
- Ifnar1: (TS22, RNA in situ) PMID:12466854
- Ifnar2: (TS22, RNA in situ) PMID:12466854
- Ifngr2: (TS22, RNA in situ) PMID:12466854
- Igf2: (TS22, RNA in situ) PMID:14681479
- Il10rb: (TS22, RNA in situ) PMID:12466854
- Inppl1: (TS23, RT-PCR) PMID:10610720
- Irx3: (TS22, RNA in situ) PMID:14681479
- Itga3: (TS22, RNA in situ) PMID:14681479
- Itga4 (integrin alpha 4): (TS23, RNA in situ) PMID:8522070
- Jarid2: (TS22, RNA in situ) PMID:14681479
- Jun: (TS22, RNA in situ) PMID:14681479
- Kars1: (TS22, RNA in situ) PMID:14681479
- Kif11: (TS22, RNA in situ) PMID:14681479
- Kif15: (TS22, RNA in situ) PMID:14681479
- Kif4: (TS22, RNA in situ) PMID:14681479
- Kif5b: (TS22, RNA in situ) PMID:14681479
- Kifc1: (TS22, RNA in situ) PMID:14681479
- Kifc5b: (TS22, RNA in situ) PMID:14681479
- Kitl: (TS22, RNA in situ) PMID:14681479
- Kpna2: (TS22, RNA in situ) PMID:14681479
- Krtap11-1: (TS22, RNA in situ) PMID:12466854
- Lamc1: (TS22, RNA in situ) PMID:14681479
- Ldha: (TS22, RNA in situ) PMID:14681479
- Ldhb: (TS22, RNA in situ) PMID:14681479
- Lgals3: (TS22, RNA in situ) PMID:17203242
- Lhx3: (TS22, RNA in situ) PMID:14681479
- Lhx9: (TS22, RNA in situ) PMID:14681479; (TS22, RNA in situ) PMID:17953485
- Lig1: (TS22, RNA in situ) PMID:14681479
- Lix1: (TS22, RNA in situ) PMID:14681479
- Lmo2 (LIM domain only 2): (TS22, RNA in situ) PMID:14681479
- Lrp6: (TS22, RNA in situ) PMID:14681479
- Lss: (TS22, RNA in situ) PMID:12466854
- Lta4h: (TS22, RNA in situ) PMID:14681479
- Ly6c1: (TS23, RNA in situ) PMID:21267068
- Madcam1: (TS23, RNA in situ) PMID:21267068
- Mageh1 (MAGE family member H1): (TS22, RNA in situ) PMID:14681479
- Man1a2: (TS22, RNA in situ) PMID:14681479
- Man2b1: (TS22, RNA in situ) PMID:14681479
- Maob: (TS22, RNA in situ) PMID:14681479
- Map2k3: (TS22, RNA in situ) PMID:14681479
- Map3k2 (mitogen-activated protein kinase kinase kinase 2): (TS22, RNA in situ) PMID:14681479
- Map4k3: (TS22, RNA in situ) PMID:14681479
- Mapk3: (TS22, RNA in situ) PMID:14681479
- Mapk6: (TS22, RNA in situ) PMID:14681479
- Marcksl1: (TS22, RNA in situ) PMID:14681479
- Mars1: (TS22, RNA in situ) PMID:14681479
- Mcm3ap: (TS22, RNA in situ) PMID:12466854
- Mcm5: (TS22, RNA in situ) PMID:14681479
- Mcm7: (TS22, RNA in situ) PMID:14681479
- Mdh1: (TS22, RNA in situ) PMID:14681479
- Mdh2: (TS22, RNA in situ) PMID:14681479
- Mdk (midkine): (TS22, RNA in situ) PMID:14681479; (TS23, RNA in situ) PMID:21267068
- Mecom (MDS1 and EVI1 complex locus): (TS22, RNA in situ) PMID:14681479
- Meis2: (TS22, RNA in situ) PMID:14681479
- Melk: (TS22, RNA in situ) PMID:14681479
- Memo1: (TS22, RNA in situ) PMID:12466854
- Mgst3 (microsomal glutathione S-transferase 3): (TS22, RNA in situ) PMID:14681479
- Mif: (TS22, RNA in situ) PMID:14681479
- Mki67: (TS22, RNA in situ) PMID:14681479
- Mmp15: (TS22, RNA in situ) PMID:14681479
- Morc3: (TS22, RNA in situ) PMID:12466854
- Mpl: (TS23, RT-PCR) PMID:17634189
- Mrc1: (TS22, immunohistochemistry) PMID:9560474
- Ms4a3: (TS22, immunohistochemistry) PMID:15704002; (TS23, immunohistochemistry) PMID:15704002
- Mtpn: (TS22, RNA in situ) PMID:14681479
- Mxd1: (TS22, RNA in situ) PMID:14681479
- Myb: (TS22, RNA in situ) PMID:14681479
- Mylip: (TS22, RNA in situ) PMID:14681479
- Nars1: (TS22, RNA in situ) PMID:14681479
- Ncf1: (TS22, RT-PCR) PMID:10447107
- Ncf2: (TS22, RT-PCR) PMID:10447107
- Ndufb8: (TS22, RNA in situ) PMID:14681479
- Ndufs1: (TS22, RNA in situ) PMID:14681479
- Ndufs2: (TS22, RNA in situ) PMID:14681479
- Ndufv3: (TS22, RNA in situ) PMID:12466854
- Nek6: (TS22, RNA in situ) PMID:14681479
- Nek7: (TS22, RNA in situ) PMID:14681479
- Neo1: (TS22, RNA in situ) PMID:14681479
- Nfix: (TS22, RNA in situ) PMID:14681479
- Nfkb1: (TS22, RNA in situ) PMID:14681479
- Nkx3-2: (TS22, RNA in situ) PMID:14681479; (TS22, RNA in situ) PMID:10944221
- Nme6: (TS22, RNA in situ) PMID:14681479
- Notch3: (TS22, RNA in situ) PMID:14681479
- Npepps (aminopeptidase puromycin sensitive): (TS22, RNA in situ) PMID:14681479
- Npr1: (TS22, RNA in situ) PMID:14681479
- Npr2: (TS22, RNA in situ) PMID:14681479
- Nr2f2: (TS22, RNA in situ) PMID:15541767; (TS22, RNA in situ) PMID:14681479
- Nr5a1: (TS22, RNA in situ) PMID:14681479; (TS22, immunohistochemistry) PMID:10029587
- Nrip1: (TS22, RNA in situ) PMID:14681479
- Nt5c3: (TS22, RNA in situ) PMID:14681479
- Ntm: (TS22, RNA in situ) PMID:14681479
- Nuf2: (TS22, RNA in situ) PMID:14681479
- Odc1: (TS22, RNA in situ) PMID:14681479
- Ogdh: (TS22, RNA in situ) PMID:14681479
- Ogt: (TS22, RNA in situ) PMID:14681479
- Otp: (TS22, RNA in situ) PMID:14681479
- Pank1: (TS22, RNA in situ) PMID:14681479
- Papola (poly (A) polymerase alpha): (TS22, RNA in situ) PMID:14681479
- Paxbp1: (TS22, RNA in situ) PMID:12466854
- Pbx3: (TS22, RNA in situ) PMID:16434237
- Pcbp3: (TS22, RNA in situ) PMID:14681479
- Pcdh17: (TS22, RNA in situ) PMID:14681479
- Pcdha: (TS22, RNA in situ) PMID:14681479
- Pcdhg: (TS22, RNA in situ) PMID:14681479
- Pde1a: (TS22, RNA in situ) PMID:14681479
- Pde2a: (TS22, RNA in situ) PMID:14681479
- Pde3a: (TS22, RNA in situ) PMID:14681479
- Pde8b (phosphodiesterase 8B): (TS22, RNA in situ) PMID:14681479
- Pdk3: (TS22, RNA in situ) PMID:14681479
- Pex14: (TS22, RNA in situ) PMID:14681479
- Pfkl: (TS22, RNA in situ) PMID:14681479
- Pgrmc1: (TS22, RNA in situ) PMID:14681479
- Pknox1: (TS22, RNA in situ) PMID:12466854
- Plagl2: (TS22, RT-PCR) PMID:15585652
- Plcb3: (TS22, RNA in situ) PMID:14681479
- Plcd3: (TS22, RNA in situ) PMID:14681479
- Plcg1: (TS22, RNA in situ) PMID:14681479
- Pld1: (TS22, RNA in situ) PMID:14681479
- Pmel: (TS22, RNA in situ) PMID:14681479
- Pnpo: (TS22, RNA in situ) PMID:14681479
- Pofut2: (TS22, RNA in situ) PMID:12466854
- Pold1 (polymerase (DNA directed), delta 1, catalytic subunit): (TS22, RNA in situ) PMID:14681479
- Popdc1: (TS23, RNA in situ) PMID:21267068
- Ppt1: (TS22, RNA in situ) PMID:14681479
- Prdx1: (TS22, RNA in situ) PMID:14681479
- Prdx3: (TS22, RNA in situ) PMID:14681479
- Prmt2: (TS22, RNA in situ) PMID:14681479
- Prpf3: (TS23, RT-PCR) PMID:21283520
- Prpf31: (TS23, RT-PCR) PMID:21283520
- Prpf4: (TS23, RT-PCR) PMID:21283520
- Prpf40a: (TS22, RNA in situ) PMID:14681479
- Prpf8: (TS23, RT-PCR) PMID:21283520
- Prrx2: (TS22, RNA in situ) PMID:14681479
- Psap: (TS22, RNA in situ) PMID:14681479
- Psmc3: (TS22, RNA in situ) PMID:14681479
- Psmg1: (TS22, RNA in situ) PMID:12466854
- Ptbp2 (polypyrimidine tract binding protein 2): (TS22, RNA in situ) PMID:14681479
- Ptdss2: (TS22, RNA in situ) PMID:14681479
- Ptgs1: (TS22, RNA in situ) PMID:14681479
- Ptprd: (TS22, RNA in situ) PMID:14681479
- Ptprm: (TS22, RNA in situ) PMID:14681479
- Pttg1ip: (TS22, RNA in situ) PMID:12466854
- Pwp2: (TS22, RNA in situ) PMID:12466854
- Pygl (liver glycogen phosphorylase): (TS22, RNA in situ) PMID:14681479
- Rad54b (RAD54 homolog B (S. cerevisiae)): (TS22, RNA in situ) PMID:14681479
- Rassf10: (TS23, RT-PCR) PMID:32047266
- Rbm4: (TS22, RNA in situ) PMID:14681479
- Rcan1: (TS22, RNA in situ) PMID:14681479
- Rdh10 (retinol dehydrogenase 10 (all-trans)): (TS22, knock-in reporter) PMID:27214556; (TS22, RNA in situ) PMID:14681479; 1 more
- Rel: (TS22, northern) PMID:10077625
- Rela: (TS22, northern) PMID:10077625
- Relb (Relb proto-oncogene, NFKB subunit): (TS22, northern) PMID:10077625
- Reln: (TS22, RNA in situ) PMID:14681479
- Rfx7: (TS22, RNA in situ) PMID:14681479
- Rhox6: (TS22, RNA in situ) PMID:14681479
- Ripk4: (TS22, RNA in situ) PMID:12466854
- Ripply3: (TS22, RNA in situ) PMID:12466854
- Rnf149: (TS22, RNA in situ) PMID:14681479
- Rps28: (TS23, knock-in reporter) PMID:9784405
- Rrm1: (TS22, RNA in situ) PMID:14681479
- Runx1t1: (TS22, RNA in situ) PMID:14681479
- Sart3: (TS22, northern) PMID:10761712
- Sat1: (TS22, RNA in situ) PMID:14681479
- Scaf4: (TS22, RNA in situ) PMID:12466854
- Sdha: (TS22, RNA in situ) PMID:14681479
- Sdhb: (TS22, RNA in situ) PMID:14681479
- Sem1: (TS22, RNA in situ) PMID:14681479
- Sema3a: (TS22, RNA in situ) PMID:14681479
- Sema5a: (TS22, RNA in situ) PMID:14681479
- Septin7: (TS22, RNA in situ) PMID:14681479
- Setd4: (TS22, RNA in situ) PMID:12466854
- Sf3a3: (TS23, RT-PCR) PMID:21283520
- Sgpl1: (TS22, RNA in situ) PMID:14681479
- Slc19a1: (TS22, RNA in situ) PMID:12466854
- Slc25a3: (TS22, RNA in situ) PMID:14681479
- Slc25a39: (TS23, RNA in situ) PMID:21267068
- Slc26a7: (TS22, RNA in situ) PMID:14681479
- Slc35b4 (solute carrier family 35, member B4): (TS22, RNA in situ) PMID:14681479
- Slc38a10: (TS22, RNA in situ) PMID:14681479
- Slc41a3: (TS22, RNA in situ) PMID:14681479
- Slc45a3: (TS22, RNA in situ) PMID:14681479
- Slfn3: (TS22, RNA in situ) PMID:14681479
- Slit2: (TS22, RNA in situ) PMID:14681479
- Slx9 (SLX9 ribosome biogenesis factor): (TS22, RNA in situ) PMID:12466854
- Smad5: (TS23, RNA in situ) PMID:21267068; (TS22, RNA in situ) PMID:14681479
- Smarca5: (TS22, RNA in situ) PMID:14681479
- Smc2: (TS22, RNA in situ) PMID:14681479
- Smc4: (TS22, RNA in situ) PMID:14681479
- Smim11: (TS22, RNA in situ) PMID:12466854
- Smpd2: (TS22, RNA in situ) PMID:14681479
- Sned1: (TS23, RNA in situ) PMID:21267068
- Snrnp70: (TS23, RT-PCR) PMID:21283520
- Sod1: (TS22, RNA in situ) PMID:14681479
- Son: (TS22, RNA in situ) PMID:12466854; (TS22, RNA in situ) PMID:14681479
- Sox11: (TS22, RNA in situ) PMID:14681479; (TS22, knock-in reporter) PMID:15254231
- Spast (spastin): (TS22, RNA in situ) PMID:14681479
- Spatc1l: (TS22, RNA in situ) PMID:12466854
- Spi1: (TS22, RNA in situ) PMID:14681479
- Srpk1: (TS22, RNA in situ) PMID:14681479
- St3gal1: (TS22, RNA in situ) PMID:14681479
- Stk26: (TS22, RNA in situ) PMID:14681479
- Stk38: (TS22, RNA in situ) PMID:14681479
- Stra8: (TS23, RNA in situ) PMID:21267068
- Suclg2: (TS22, RNA in situ) PMID:14681479
- Sulf1: (TS22, RNA in situ) PMID:20503373
- Sulf2 (sulfatase 2): (TS22, RNA in situ) PMID:20503373
- Syncrip: (TS22, RNA in situ) PMID:14681479
- Syne2: (TS22, RNA in situ) PMID:14681479
- Syt6: (TS22, RNA in situ) PMID:17953485; (TS22, RNA in situ) PMID:14681479
- Tal1 (T cell acute lymphocytic leukemia 1): (TS23, immunohistochemistry) PMID:8118024
- Tars3: (TS22, RNA in situ) PMID:14681479
- Tcf12: (TS22, RNA in situ) PMID:14681479
- Tcf7 (transcription factor 7, T cell specific): (TS22, RNA in situ) PMID:14681479
- Tcf7l1: (TS22, RNA in situ) PMID:14681479
- Tenm3: (TS22, RNA in situ) PMID:14681479
- Tkt: (TS22, RNA in situ) PMID:14681479
- Tle1: (TS22, RNA in situ) PMID:14681479
- Tle2 (transducin-like enhancer of split 2): (TS22, RNA in situ) PMID:14681479; (TS23, RNA in situ) PMID:21267068
- Tle5: (TS22, RNA in situ) PMID:14681479
- Tlr2: (TS23, immunohistochemistry) PMID:20456021
- Tlx1: (TS23, RNA in situ) PMID:21267068; (TS23, RT-PCR) PMID:8559142; 7 more
- Tmeff1: (TS22, RNA in situ) PMID:14681479
- Tmem131l: (TS22, RNA in situ) PMID:14681479; (TS22, RNA in situ) PMID:17953485
- Tmem176b: (TS22, RNA in situ) PMID:14681479
- Tmod3 (tropomodulin 3): (TS22, RNA in situ) PMID:14681479
- Tmprss15: (TS22, RNA in situ) PMID:12466854
- Tmprss3: (TS22, RNA in situ) PMID:12466854
- Tnf (tumor necrosis factor): (TS22, RT-PCR) PMID:10077625
- Tnfrsf19: (TS23, RNA in situ) PMID:21267068
- Tnfrsf1a: (TS22, RT-PCR) PMID:10077625
- Tnfrsf1b: (TS22, RT-PCR) PMID:10077625
- Tnrc6a: (TS22, RNA in situ) PMID:14681479
- Tns3: (TS23, RNA in situ) PMID:21267068
- Tomm70a: (TS22, RNA in situ) PMID:14681479
- Top2a: (TS22, RNA in situ) PMID:14681479
- Tpi1: (TS22, RNA in situ) PMID:14681479
- Traf4: (TS22, RNA in situ) PMID:14681479
- Trappc10: (TS22, RNA in situ) PMID:14681479
- Trim25: (TS22, RNA in situ) PMID:14681479
- Trpm2: (TS22, RNA in situ) PMID:12466854
- Tsc22d1: (TS22, RNA in situ) PMID:14681479
- Ttc3: (TS22, RNA in situ) PMID:14681479
- Txnip (thioredoxin interacting protein): (TS22, RNA in situ) PMID:14681479
- Ubash3a (ubiquitin associated and SH3 domain containing, A): (TS22, RNA in situ) PMID:12466854
- Ube3b: (TS22, RNA in situ) PMID:14681479
- Ubr4: (TS22, RNA in situ) PMID:14681479
- Uqcr11: (TS22, RNA in situ) PMID:14681479
- Uqcrc1: (TS22, RNA in situ) PMID:14681479
- Uqcrh: (TS22, RNA in situ) PMID:14681479
- Urb1: (TS22, RNA in situ) PMID:12466854
- Urod: (TS22, RNA in situ) PMID:14681479
- Vdac2: (TS22, RNA in situ) PMID:14681479
- Vegfa (vascular endothelial growth factor A): (TS22, RT-PCR) PMID:27214556; (TS22, knock-in reporter) PMID:10433823
- Vim: (TS22, RNA in situ) PMID:14681479
- Vps26c: (TS22, RNA in situ) PMID:12466854
- Vrk1 (vaccinia related kinase 1): (TS22, RT-PCR) PMID:12782311; (TS23, RT-PCR) PMID:12782311
- Vrk2: (TS23, RT-PCR) PMID:12782311; (TS22, RT-PCR) PMID:12782311
- Vrk3: (TS23, RT-PCR) PMID:12782311; (TS22, RT-PCR) PMID:12782311
- Vsx1: (TS22, RT-PCR) PMID:11731243
- Wnk1: (TS22, RNA in situ) PMID:14681479
- Wt1: (TS23, RNA in situ) PMID:8382938; (TS22, RNA in situ) PMID:14681479
- Xlr4c: (TS23, RNA in situ) PMID:21267068
- Xpo1: (TS22, RNA in situ) PMID:14681479
- Ywhae: (TS22, RNA in situ) PMID:14681479
- Ywhag: (TS22, RNA in situ) PMID:14681479
- Ywhah: (TS22, RNA in situ) PMID:14681479
- Zeb2: (TS22, RNA in situ) PMID:14681479
- Zfand5: (TS22, RNA in situ) PMID:14681479
- Zfp503: (TS22, RNA in situ) PMID:14681479
- Zfp788: (TS22, RNA in situ) PMID:14681479

Structure: spleen primordium
Identifier: EMAPA:18535
Synonyms: splenic primordium
Parent terms: part of dorsal mesogastrium; part of hemolymphoid system
